# PMC6813882-NIHMS1526297-supplement-2.pdf-18-KLF6 KLF6

Organism: Homo sapiens
Source: Enrichr library Rummagene transcription factors
Set type: gene sets mined from supplementary tables of open-access papers
Resource: https://rummagene.com/

Genes (27):
KLF8, KLHDC8B, KLHL42, KLK10, KRI1, KRTAP5-10, KRTAP5-2, KRTAP5-7, KRTCAP3, L1TD1, L3MBTL2, LAG3, LAMC3, LAMTOR2, LAS1L, LBHD1, LCK, LCMT1, LEMD3, LENG8, LEPROTL1, LGMN, LGSN, LHFPL5, LIG1,
LIMA1, LIMD1

Study: PMC6813882
